Organism: Homo sapiens
Source: KEA3, Cheng.PPI library
Content: binding partners compiled by Cheng and colleagues

Interacting proteins (30):
RACK1, HSPB1, MAPK13, PLCG2, SYK, PLCG1, BTK, TP53, CDH1, EGFR, PRKCE, PPP1R14A, IGF1R, SRC, COPS7A, HDAC5, HDAC7, C1QBP, COPS5, YWHAQ, YWHAZ, KIDINS220, MAPK9, PRKCH, MARK2,
ABL1, COPS2, MT2A, MAPK8, EPAS1

Kinase: PRKD1 (protein kinase D1)
